# ribonucleoside-diphosphate reductase activity, thioredoxin disulfide as acceptor

Organism: Gallus gallus
Source: Gene Ontology annotations
Aspect: molecular function
Evidence codes: IBA biological aspect of ancestor; IEA electronic annotation

Catalysis of the reaction: 2'-deoxyribonucleoside diphosphate + thioredoxin disulfide + H2O = ribonucleoside diphosphate + thioredoxin. Thioredoxin disulfide is the oxidized form of thioredoxin.

Genes annotated directly (3):
- RRM1 (ribonucleotide reductase catalytic subunit M1): contributes to, IEA | enables, IEA; IBA
- RRM2 (ribonucleotide reductase regulatory subunit M2): contributes to, IEA | enables, IEA; IBA
- RRM2B (ribonucleotide reductase regulatory TP53 inducible subunit M2B): enables, IEA; IBA

Identifier: GO:0004748
Parent terms: is a ribonucleoside-diphosphate reductase activity
